Organism: Gallus gallus
Source: Gene Ontology annotations
Aspect: molecular function
Evidence codes: IEA electronic annotation

Genes annotated directly (3):
- CHIA (chitinase, acidic): enables, IEA
- CHIA-M31 (chitinase-M31, acidic): enables, IEA
- CTBS (chitobiase): enables, IEA

GO term: endochitinase activity
Catalysis of the hydrolysis of nonterminal (1->4)-beta linkages of N-acetyl-D-glucosamine (GlcNAc) polymers of chitin and chitodextrins. Typically, endochitinases cleave randomly within the chitin chain.
Identifier: GO:0008843
Synonyms: 1,4-beta-poly-N-acetylglucosaminidase; chitinase; chitodextrinase; poly-beta-glucosaminidase
Parent terms: is a chitinase activity
